GO term: lipid hydroperoxide transport
Species: Homo sapiens
Database: Gene Ontology annotations
Description: The directed movement of a lipid hydroperoxide into, out of or within a cell, or between cells, by means of some agent such as a transporter or pore.
Identifier: GO:1901373
Parent terms: is a lipid transport
Aspect: biological process
Evidence codes: IDA direct assay; IEA electronic annotation

Genes annotated directly (2):
- SCP2 (sterol carrier protein 2): involved in, IDA PMID:15449949
- UCP3 (uncoupling protein 3): involved in, IEA
